Curated Gene Ontology annotations of one organism
Evidence codes: IDA direct assay

beta-caryophyllene biosynthetic process (biological process, GO:1901937)
- CARS (Beta-caryophyllene synthase): involved in, IDA PMID:24078339

sesquiterpene biosynthetic process (biological process, GO:0051762)
- GERDS (Germacrene D synthase): involved in, IDA PMID:24078339
- CADS (Tau-cadinol synthase): involved in, IDA PMID:24078339

(-)-E-beta-caryophyllene synthase activity (molecular function, GO:0080016)
- CARS: enables, IDA PMID:24078339

germacrene-D synthase activity (molecular function, GO:0052577)
- GERDS: enables, IDA PMID:24078339

sesquiterpene synthase activity (molecular function, GO:0010334)
- CADS: enables, IDA PMID:24078339

Organism: Lavandula angustifolia
